Organism: Homo sapiens
Source: Human Phenotype Ontology gene annotations

Genes with this phenotype in their diseases (1):
- CREBBP (CREB binding lysine acetyltransferase): Menke-Hennekam syndrome 1 (OMIM:618332, 9/24)

Phenotype: Prominent inferior crus of antihelix
Increased protrusion of the inferior crus relative to the prominence of the antihelix stem.
Identifier: HP:0011238
Synonyms: Antihelix, inferior crus, prominent; Hyperplastic inferior crus of antihelix; Hypertrophic inferior crus of antihelix
Parent terms: is a Abnormality of inferior crus of antihelix
